PMC6308911-mmc1.xlsx-ChEA IR IGH NGH-Unnamed 7 INSR
Homo sapiens, Enrichr library Rummagene kinases

Study: PMC6308911
Set type: gene sets mined from supplementary tables of open-access papers
Resource: https://rummagene.com/

Genes (94):
AKR1B1, HAPLN1, RASL11A, MTUS1, TPM2, STMN2, EPHX2, CRISPLD2, DAB1, MALT1, PYGB, TCF4, IGF2BP1, CD1D, HTRA4, SIPA1L1, MX1, MBNL2, IL6, SEMA3D, TRIOBP, ZNF704, SCN9A, LGI4, EEF1A2,
SLC24A3, RC3H1, MAF, GPRC5C, FRAS1, RGS19, EGFL6, CD40, WDR41, GLIS1, CD151, DUSP2, HNRNPA3, MYH2, MX2, MET, GADD45A, SLCO4C1, ACVR2A, LEP, PCDH9, ST6GALNAC2, HNRNPA2B1, ENC1, TMEM165,
HSPB6, SNRPE, GRB14, CYP19A1, KCNAB1, CDKN1A, IER3IP1, LIN7A, IGSF8, FMO1, XRCC1, GABRA5, HIGD1A, TERF1, OLFM2, SLC35A3, ETS2, ACTG2, ISM1, TRIL, COL12A1, SMPDL3A, SDK1, ITGA3, NTN4,
CD38, SFRP2, ENPP5, TCF21, ZRANB2, HSPB7, STON2, TAFA2, GDI1, ABCB5, RGS20, TGFBR1, SLC7A13, DUSP1, SLC7A2, POPDC3, ZDHHC20, FOXC2, GSN
